Organism: Canis lupus familiaris
Source: Gene Ontology annotations
Aspect: molecular function
Evidence codes: IEA electronic annotation

Genes annotated directly (1):
- FDXR: enables, IEA

GO term: ferredoxin-NADP+ reductase activity
Catalysis of the reaction: 2 reduced [2Fe-2S]-[ferredoxin] + NADP+ + H+ = 2 oxidized [2Fe-2S]-[ferredoxin] + NADPH.
Identifier: GO:0004324
Synonyms: ferredoxin-NADP reductase activity
Parent terms: is a ferredoxin-[NAD(P)H] reductase activity
